# dementia

Organism: Homo sapiens
Source: Harmonizome dataset GWASdb SNP-Phenotype Associations
Set type: phenotype
Association: gene-phenotype associations by manual GWAS curation
Measurement: genetic association by data aggregation from genome-wide association and other genetic association studies

An acquired organic mental disorder with loss of intellectual abilities of sufficient severity to interfere with social or occupational functioning. The dysfunction is multifaceted and involves memory, behavior, personality, judgment, attention, spatial relations, language, abstract thought, and other executive functions. The intellectual decline is usually progressive, and initially spares the level of consciousness. (Experimental Factor Ontology, EFO_0003862)

Genes (54):
MYRF, FADS1, SYK, RASGRF2, FADS2, SLC8A1, NALCN, SPARC, USP13, ELOVL2, GRIK2, SETBP1, HRH4, RAB3IL1, CSMD1, AR, KIF26B, MAP7, PRR11, RSPO3, STK32B, GABBR2, ADRA1A, ST3GAL1, NAV2,
TMEM132D, MACROD2, CCDC6, SH3PXD2A, QSOX1, BAALC, SLIT2, PRKN, PDE3A, ANKS1A, EPB41L3, PDXDC1, ZNF626, TSBP1, NPAS3, PAK1, N4BP2, NEGR1, HEPH, AKAP10, SASS6, CACNA1C, EFL1, EPHB1, MGST2,
LOC643542, LIPK, EMSY, EBF1

Link: http://jjwanglab.org/gwasdb/gwasdb2/gwasdb2/go_trait/HP:0000726
